Transcription factor: HOXD12 (homeobox D12)
Species: Homo sapiens
Database: ChEA3 tissue library, lung
Content: genes co-expressed with the factor in samples of this tissue

Co-expressed genes (300):
CTB-60E11.12 OR5M7P AC006499.3 RP4-633H17.2 MTND6P7 RPA2P1 RP11-476I15.5 NDUFS5P5 OR8B2 RPL12P34 RP11-795A2.2 RP11-548K12.13 AC144838.3 RP5-854E16.2 SALL1P1 OR12D1 RP11-344N17.12 NIFKP1 HNRNPH1P1 RP11-467P22.5 DNAJC19P6 RP11-482L11.1 ACTL7A KRTAP13-2 NPM1P13
GS1-304P7.2 AC004129.7 ATP6V1G3 RP11-548K12.12 OR4K1 DPPA5P4 VN1R84P MRPL32P1 OR10X1 OR2T8 OR5AC1 SSMEM1 RP11-547M24.1 ECEL1P3 RP5-945F2.1 RP11-103C3.2 RP11-210H10__A.1 GS1-304P7.1 EBAG9P1 OR5BN2P BANF1P4 ARL5AP1 GNAI2P2 RP11-488L18.3 ZP4
RP4-669P10.19 RPL7P46 KLHL14 BRCC3P1 OR5AN2P ADAD1 NGB HMGN2P24 OR2T32P FCAMR CTD-2057J6.2 EEF1A1P32 RP11-556O9.3 RP11-177N22.2 KIF4CP NOX3 TPM3P8 RP1-228P16.1 LRFN2 TRIM9 KRT72 ADAM1A FOXN4 TRBVA RP11-347H15.2
TMEM179 RP11-775B15.3 ELAVL2 TCF3P1 SOWAHA VWA5B2 RP11-447L10.1 HUS1B RP11-96J19.1 TPT1P12 AC124312.1 OR52P1 DAZ2 ACTL6B KNOP1P2 RP3-422G23.4 HOXD10 KRTAP9-9 RNF182 DAZ4 DUSP26 DAZ1 INSM1 RP5-1087E8.2 FAR2P2
AC098826.4 CHRM4 CAMK2N2 ADCY1 AC002553.4 SHISA7 SCGN SUPT4H1P2 CTC-394G3.2 PPM1E DCX RP11-49G2.4 KIF1A ATP5PBP2 KRTAP12-3 RP11-983C2.1 PSIP1 HIF3A KIF5C RP11-1094M14.7 HIGD1AP17 MEST NOL4 ADGRL1 ATP2B3
KCNH3 CTD-2298J14.1 CRIP1P2 ADAM22 RP11-318K12.1 LYPLA2P3 SBK1 TAS2R60 SLC17A6 GCK RP11-759F5.1 CDKN2C BSN RAD17P2 CABP7 COCH SEZ6L MYO3A DLX1 PCDH8 RP11-553E24.1 TP73 SPANXN2 IMMTP1 RPS3AP35
STMN3 RP11-640B6.1 ZSWIM5 RP5-998G20.1 CDH22 GPRIN1 TRAV34 PAQR4 MAPT KCNH8 ACTR3BP5 NRTN SCG3 GOLGA2P8 PEX5L NELL1 CRMP1 KCNK16 MAPK8IP2 REC8 IGHEP2 DDC FCRL3 IGSF9 HCN3
UBE2QL1 DTX1 ST8SIA5 TUBB2B TAGLN3 VENTXP5 HNRNPCL4 ABCG4 ELAVL4 C2CD4C GRIA2 SP7 EIF4EBP2P2 GU182343.1 PDX1 RP11-27I1.6 SCGB1D2 CDK5R1 SH3GL2 ZIC2 BEX1 RP11-395C17.1 CHRNB2 RP11-844P9.2 CDH24
INPPL1 MAST1 STXBP5L OR7E116P FGF21 MYCN GRIK3 TMEM121B KCNA1 XKR7 TUBGCP3 HMGN2 CLVS2 OXCT1 MTND1P2 ARHGAP33 RPL35AP15 GLB1L2 TCEAL5 SEPTIN3 RPRM ASCL1 SV2B NPRL2 SF3A3P2
CDK5R2 AC018641.7 HES6 CCNE2 BTBD17 DDX11 HOXD13 USP41P ADCYAP1 PGBD4P6 SLCO5A1 RAB39A TTBK1 RP11-155G14.5 CAMK2B CT47A1 OR7E5P DYNC1I1 STMN1 SYN1 PRIMA1 TMEM132E POLE PARP1 UNC79
GDAP1 CRHR2 SYP FBXL16 TMEM63C SYT4 ISL1 FOXG1 CPA5 RP11-551L14.7 PHB1P12 HOXD11 ANKRD36P1 CLSTN2 EML5 ST18 RP11-122G18.9 SCRT1 NEUROD4 PODXL2 AC009336.19 ASF1B NDUFS5 UTS2R NPTXR
HOXA10 RIMS3 KIF5A SP8 CELSR3 DLX5 BARX1 ASIC5 HOXC10 RPL21P109 CKB GRM2 RP4-620E11.4 BRSK2 VCX2 RP11-400K9.2 RPL17P44 FEV TRAV35 ST8SIA3 HEPACAM2 HOXD9 NF1P3 SRRM3 MCM2
